positive regulation of T cell mediated cytotoxicity directed against tumor cell target
Sus scrofa, Gene Ontology annotations

Any process that activates or increases the frequency, rate, or extent of T cell mediated cytotoxicity directed against a tumor cell target.

Identifier: GO:0002854
Synonyms: up regulation of T cell mediated cytotoxicity directed against tumor cell target; up-regulation of T cell mediated cytotoxicity directed against tumor cell target; upregulation of T cell mediated cytotoxicity directed against tumor cell target
Parent terms: is a positive regulation of T cell mediated cytotoxicity; is a positive regulation of T cell mediated immune response to tumor cell; is a regulation of T cell mediated cytotoxicity directed against tumor cell target
Regulates: positively regulates T cell mediated cytotoxicity directed against tumor cell target
Aspect: biological process
Evidence codes: IEA electronic annotation

Genes annotated directly (1):
- SLC22A13 (solute carrier family 22 member 13): involved in, IEA
